Organism: Homo sapiens
Source: Harmonizome dataset HMDB Metabolites of Enzymes
Set type: metabolite
Association: protein-metabolite associations by manual literature curation
Measurement: association by literature curation

Genes (120):
- AGK (acylglycerol kinase)
- AKAP13 (A-kinase anchoring protein 13)
- ARAF (A-Raf proto-oncogene, serine/threonine kinase)
- ARHGAP29 (Rho GTPase activating protein 29)
- ARHGAP45 (Rho GTPase activating protein 45)
- ARHGEF2 (Rho/Rac guanine nucleotide exchange factor 2)
- ARHGEF28 (Rho guanine nucleotide exchange factor 28)
- AWAT1 (acyl-CoA wax alcohol acyltransferase 1)
- AWAT2 (acyl-CoA wax alcohol acyltransferase 2)
- BRAF (B-Raf proto-oncogene, serine/threonine kinase)
- CDC42BPA (CDC42 binding protein kinase alpha)
- CDC42BPB (CDC42 binding protein kinase beta)
- CDC42BPG (CDC42 binding protein kinase gamma)
- CDIPT (CDP-diacylglycerol--inositol 3-phosphatidyltransferase)
- CDS1 (CDP-diacylglycerol synthase 1)
- CDS2 (CDP-diacylglycerol synthase 2)
- CEL (carboxyl ester lipase)
- CHN1 (chimerin 1)
- CHN2 (chimerin 2)
- CHPT1 (choline phosphotransferase 1)
- CIT (citron rho-interacting serine/threonine kinase)
- DAGLA (diacylglycerol lipase alpha)
- DAGLB (diacylglycerol lipase beta)
- DEF8 (differentially expressed in FDCP 8 homolog)
- DGAT1 (diacylglycerol O-acyltransferase 1)
- DGAT2 (diacylglycerol O-acyltransferase 2)
- DGAT2L6 (diacylglycerol O-acyltransferase 2 like 6)
- DGKA (diacylglycerol kinase alpha)
- DGKB (diacylglycerol kinase beta)
- DGKD (diacylglycerol kinase delta)
- DGKE (diacylglycerol kinase epsilon)
- DGKG (diacylglycerol kinase gamma)
- DGKH (diacylglycerol kinase eta)
- DGKI (diacylglycerol kinase iota)
- DGKK (diacylglycerol kinase kappa)
- DGKQ (diacylglycerol kinase theta)
- DGKZ (diacylglycerol kinase zeta)
- GAL3ST1 (galactose-3-O-sulfotransferase 1)
- GMIP (GEM interacting protein)
- KSR1 (kinase suppressor of ras 1)
- KSR2 (kinase suppressor of ras 2)
- LIPC (lipase C, hepatic type)
- LIPE (lipase E, hormone sensitive type)
- LIPF (lipase F, gastric type)
- LIPG (lipase G, endothelial type)
- LPL (lipoprotein lipase)
- MOGAT1 (monoacylglycerol O-acyltransferase 1)
- MOGAT2 (monoacylglycerol O-acyltransferase 2)
- MOGAT3 (monoacylglycerol O-acyltransferase 3)
- MYO9A (myosin IXA)
- MYO9B (myosin IXB)
- PCYT1A (phosphate cytidylyltransferase 1A, choline)
- PDZD8 (PDZ domain containing 8)
- PGS1 (phosphatidylglycerophosphate synthase 1)
- PITPNM1 (phosphatidylinositol transfer protein membrane associated 1)
- PLCB1 (phospholipase C beta 1)
- PLCB2 (phospholipase C beta 2)
- PLCB3 (phospholipase C beta 3)
- PLCB4 (phospholipase C beta 4)
- PLCD1 (phospholipase C delta 1)
- PLCD3 (phospholipase C delta 3)
- PLCD4 (phospholipase C delta 4)
- PLCE1 (phospholipase C epsilon 1)
- PLCG1 (phospholipase C gamma 1)
- PLCG2 (phospholipase C gamma 2)
- PLCH1 (phospholipase C eta 1)
- PLCH2 (phospholipase C eta 2)
- PLCZ1 (phospholipase C zeta 1)
- PLEKHM1 (pleckstrin homology and RUN domain containing M1)
- PLEKHM1P1 (pleckstrin homology and RUN domain containing M1 pseudogene 1)
- PLEKHM3 (pleckstrin homology domain containing M3)
- PLPP1 (phospholipid phosphatase 1)
- PLPP2 (phospholipid phosphatase 2)
- PLPP3 (phospholipid phosphatase 3)
- PNLIP (pancreatic lipase)
- PNLIPRP1 (pancreatic lipase related protein 1)
- PNLIPRP2 (pancreatic lipase related protein 2 (gene/pseudogene))
- PNLIPRP3 (pancreatic lipase related protein 3)
- PNPLA2 (patatin like domain 2, triacylglycerol lipase)
- PNPLA3 (patatin like domain 3, 1-acylglycerol-3-phosphate O-acyltransferase)
- PNPLA4 (patatin like domain 4, phospholipase and triacylglycerol lipase)
- PRKCA (protein kinase C alpha)
- PRKCB (protein kinase C beta)
- PRKCD (protein kinase C delta)
- PRKCE (protein kinase C epsilon)
- PRKCG (protein kinase C gamma)
- PRKCH (protein kinase C eta)
- PRKCI (protein kinase C iota)
- PRKCQ (protein kinase C theta)
- PRKCZ (protein kinase C zeta)
- PRKD1 (protein kinase D1)
- PRKD2 (protein kinase D2)
- PRKD3 (protein kinase D3)
- RACGAP1 (Rac GTPase activating protein 1)
- RAF1 (Raf-1 proto-oncogene, serine/threonine kinase)
- RAPGEF2 (Rap guanine nucleotide exchange factor 2)
- RASGRP1 (RAS guanyl releasing protein 1)
- RASGRP2 (RAS guanyl releasing protein 2)
- RASGRP3 (RAS guanyl releasing protein 3)
- RASGRP4 (RAS guanyl releasing protein 4)
- RASSF1 (Ras association domain family member 1)
- RASSF5 (Ras association domain family member 5)
- ROCK1 (Rho associated coiled-coil containing protein kinase 1)
- ROCK2 (Rho associated coiled-coil containing protein kinase 2)
- SGMS1 (sphingomyelin synthase 1)
- SGMS2 (sphingomyelin synthase 2)
- SNTG1 (syntrophin gamma 1)
- STAC (SH3 and cysteine rich domain)
- STAC2 (SH3 and cysteine rich domain 2)
- STAC3 (SH3 and cysteine rich domain 3)
- TNS2 (tensin 2)
- TRPC3 (transient receptor potential cation channel subfamily C member 3)
- TRPC6 (transient receptor potential cation channel subfamily C member 6)
- TRPC7 (transient receptor potential cation channel subfamily C member 7)
- UNC13A (unc-13 homolog A)
- UNC13B (unc-13 homolog B)
- UNC13C (unc-13 homolog C)
- VAV1 (vav guanine nucleotide exchange factor 1)
- VAV2 (vav guanine nucleotide exchange factor 2)
- VAV3 (vav guanine nucleotide exchange factor 3)

Gene set: DG(22:5(7Z,10Z,13Z,16Z,19Z)/22:2(13Z,16Z)/0:0)
Link: http://www.hmdb.ca/metabolites/HMDB07755
